Gene set: PMC7062300 F2
Species: Homo sapiens
Database: Enrichr library PFOCR Pathways 2023
Study: PMC7062300
Set type: genes read from a pathway figure of a published paper
Resource: https://pfocr.wikipathways.org/

Genes (98):
- PPP1R12A (protein phosphatase 1 regulatory subunit 12A)
- LCK (LCK proto-oncogene, Src family tyrosine kinase)
- EPRS1 (glutamyl-prolyl-tRNA synthetase 1)
- TPM4 (tropomyosin 4)
- FBXW10 (F-box and WD repeat domain containing 10)
- DSP (desmoplakin)
- PPFIA2 (PPFI scaffold protein A2)
- BLTP2 (bridge-like lipid transfer protein family member 2)
- PPP2R5E (protein phosphatase 2 regulatory subunit B'epsilon)
- EIF2S3X
- RNF17 (ring finger protein 17)
- CTPS1 (CTP synthase 1)
- PRPH (peripherin)
- DOCK8 (dedicator of cytokinesis 8)
- CDK13 (cyclin dependent kinase 13)
- MYO5A (myosin VA)
- COPG2 (coat protein complex I subunit gamma 2)
- ZNF148 (zinc finger protein 148)
- UBE2U (ubiquitin conjugating enzyme E2 U)
- PPM1K (protein phosphatase, Mg2+/Mn2+ dependent 1K)
- ANKAR (ankyrin and armadillo repeat containing)
- PLGRKT (plasminogen receptor with a C-terminal lysine)
- TNS3 (tensin 3)
- MARCKS (myristoylated alanine rich protein kinase C substrate)
- ANKRD11 (ankyrin repeat domain 11)
- RNPS1 (RNA binding protein with serine rich domain 1)
- SYNE1 (spectrin repeat containing nuclear envelope protein 1)
- ETFB (electron transfer flavoprotein subunit beta)
- ALMS1 (ALMS1 centrosome and basal body associated protein)
- SCAF11 (SR-related CTD associated factor 11)
- FKBP10 (FKBP prolyl isomerase 10)
- CCT2 (chaperonin containing TCP1 subunit 2)
- AKTIP (AKT interacting protein)
- EIF4G1 (eukaryotic translation initiation factor 4 gamma 1)
- SPTBN4 (spectrin beta, non-erythrocytic 4)
- EPPK1 (epiplakin 1)
- H1-0 (H1.0 linker histone)
- H3-3A (H3.3 histone A)
- ANXA6 (annexin A6)
- UBR2 (ubiquitin protein ligase E3 component n-recognin 2)
- ME2 (malic enzyme 2)
- TLK2 (tousled like kinase 2)
- EEA1 (early endosome antigen 1)
- VPS41 (VPS41 subunit of HOPS complex)
- ITK (IL2 inducible T cell kinase)
- TRIM37 (tripartite motif containing 37)
- RBBP5 (RB binding protein 5, histone lysine methyltransferase complex subunit)
- HNRNPR (heterogeneous nuclear ribonucleoprotein R)
- SMC2 (structural maintenance of chromosomes 2)
- TRIM25 (tripartite motif containing 25)
- EIF1AX (eukaryotic translation initiation factor 1A X-linked)
- SLC39A2 (solute carrier family 39 member 2)
- QRICH2 (glutamine rich 2)
- PPL (periplakin)
- EIF2S3 (eukaryotic translation initiation factor 2 subunit gamma)
- IDH2 (isocitrate dehydrogenase (NADP(+)) 2)
- STAT1 (signal transducer and activator of transcription 1)
- SFSWAP (splicing factor SWAP)
- MRPL10 (mitochondrial ribosomal protein L10)
- EEF2 (eukaryotic translation elongation factor 2)
- RAB10 (RAB10, member RAS oncogene family)
- H3-3B (H3.3 histone B)
- RPP40 (ribonuclease P/MRP subunit p40)
- MRPL32 (mitochondrial ribosomal protein L32)
- MTFR1 (mitochondrial fission regulator 1)
- TP53BP2 (tumor protein p53 binding protein 2)
- CAP1 (cyclase associated actin cytoskeleton regulatory protein 1)
- WASHC5 (WASH complex subunit 5)
- NUP85 (nucleoporin 85)
- PREP (prolyl endopeptidase)
- POLR3A (RNA polymerase III subunit A)
- ADNP (activity dependent neuroprotector homeobox)
- GIPC2 (GIPC PDZ domain containing family member 2)
- PPP3R1 (protein phosphatase 3 regulatory subunit B, alpha)
- ADCY10 (adenylate cyclase 10)
- LAMB2 (laminin subunit beta 2)
- DBNL (drebrin like)
- DBT (dihydrolipoamide branched chain transacylase E2)
- PAXIP1 (PAX interacting protein 1)
- ZFC3H1 (zinc finger C3H1-type containing)
- COBLL1 (cordon-bleu WH2 repeat protein like 1)
- PDE3B (phosphodiesterase 3B)
- FKBP15 (FKBP prolyl isomerase family member 15)
- IGF2R (insulin like growth factor 2 receptor)
- CFL1 (cofilin 1)
- SPTBN5 (spectrin beta, non-erythrocytic 5)
- CEP290 (centrosomal protein 290)
- KIF21A (kinesin family member 21A)
- GSS (glutathione synthetase)
- CALM1 (calmodulin 1)
- TUBGCP2 (tubulin gamma complex component 2)
- SMG1 (SMG1 nonsense mediated mRNA decay associated PI3K related kinase)
- ATXN7 (ataxin 7)
- KRT8 (keratin 8)
- INF2 (inverted formin 2)
- TRP53BP2
- EEF1A1 (eukaryotic translation elongation factor 1 alpha 1)
- CMSS1 (cms1 ribosomal small subunit homolog)
